GO term: positive regulation of DNA-templated transcription, elongation
Species: Candida tropicalis MYA-3404
Database: Gene Ontology annotations
Description: Any process that activates or increases the frequency, rate or extent of transcription elongation, the extension of an RNA molecule after transcription initiation and promoter clearance by the addition of ribonucleotides catalyzed by a DNA-dependent RNA polymerase.
Identifier: GO:0032786
Synonyms: positive regulation of DNA-dependent transcription, elongation; positive regulation of transcription elongation, DNA-dependent
Parent terms: is a regulation of DNA-templated transcription elongation; is a positive regulation of DNA-templated transcription
Regulates: positively regulates DNA-templated transcription elongation
Aspect: biological process
Evidence codes: IEA electronic annotation

Genes annotated directly (1):
- CTRG_06067 (transcription elongation factor): acts upstream of or within, IEA
